GO term: cellular response to glucose starvation
Species: Xenopus laevis
Database: Gene Ontology annotations
Description: Any process that results in a change in state or activity of a cell (in terms of movement, secretion, enzyme production, gene expression, etc.) as a result of deprivation of glucose.
Identifier: GO:0042149
Parent terms: is a cellular response to starvation
Aspect: biological process
Evidence codes: IEA electronic annotation; ISS sequence or structural similarity

Genes annotated directly (2):
- asns.L (asparagine synthetase (glutamine-hydrolyzing) L homeolog): acts upstream of or within, IEA
- kics2.L (KICSTOR subunit 2 L homeolog): acts upstream of or within, ISS
